Phenotype: Palmoplantar hyperkeratosis
Organism: Homo sapiens
Source: Human Phenotype Ontology gene annotations
Abnormal thickening of the skin localized to the palm of the hand and the sole of the foot.
Identifier: HP:0000972
Synonyms: Hyperkeratosis of palms and soles; Hyperkeratosis of the palms and soles; Palmoplantar keratoses; Palmoplantar keratosis; Thick palms and soles; Thickened palms and soles
Parent terms: is a Plantar hyperkeratosis; is a Palmar hyperkeratosis
Child terms with annotated genes: Palmoplantar keratoderma (107); Patchy palmoplantar hyperkeratosis (6); Nonepidermolytic palmoplantar hyperkeratosis (2); Diffuse palmoplantar hyperkeratosis (10); Honeycomb palmoplantar hyperkeratosis (3); Focal friction-related palmoplantar hyperkeratosis (2); Punctate palmoplantar hyperkeratosis (6); Congenital palmoplantar hyperkeratosis (3); Congenital symmetrical palmoplantar keratosis (1)

Genes with this phenotype in their diseases (46):
- AAAS (aladin WD repeat nucleoporin): triple-A syndrome (OMIM:231550)
- AAGAB (alpha and gamma adaptin binding protein): Punctate palmoplantar keratoderma type 1 (ORPHA:79501, very frequent)
- CCDC91 (coiled-coil domain containing 91): Acrokeratoelastoidosis of Costa (ORPHA:38, very frequent)
- COG6 (component of oligomeric golgi complex 6): Hypohidrosis-enamel hypoplasia-palmoplantar keratoderma-intellectual disability syndrome (ORPHA:363523, frequent); Shaheen Syndrome (OMIM:615328)
- COL14A1 (collagen type XIV alpha 1 chain): Punctate palmoplantar keratoderma type 1 (ORPHA:79501, very frequent)
- COL7A1 (collagen type VII alpha 1 chain): Localized dystrophic epidermolysis bullosa, acral form (ORPHA:158673, frequent)
- CTSC (cathepsin C): Papillon-Lefevre disease (OMIM:245000); Haim-Munk syndrome (ORPHA:2342, frequent); Papillon-Lefèvre syndrome (ORPHA:678, very frequent)
- DSG1 (desmoglein 1): palmoplantar keratoderma i, striate, focal, or diffuse (OMIM:148700, 15/15)
- DSP (desmoplakin): arrhythmogenic cardiomyopathy with wooly hair and keratoderma (OMIM:605676, 1/2)
- FERMT1 (FERM domain containing kindlin 1): Kindler syndrome (OMIM:173650, 4/11)
- FIG4 (FIG4 phosphoinositide 5-phosphatase): Yunis-Varon syndrome (OMIM:216340, 1/2)
- GJB2 (gap junction protein beta 2): Knuckle pads-leukonychia-sensorineural deafness-palmoplantar hyperkeratosis syndrome (ORPHA:2698, frequent); ichthyosis, hystrix-like, with hearing loss (OMIM:602540, 1/1); palmoplantar keratoderma-deafness syndrome (OMIM:148350)
- GJB6 (gap junction protein beta 6): Hidrotic ectodermal dysplasia (ORPHA:189, frequent); Clouston syndrome (OMIM:129500)
- HPGD (15-hydroxyprostaglandin dehydrogenase): hypertrophic osteoarthropathy, primary, autosomal recessive, 1 (OMIM:259100)
- KDSR (3-ketodihydrosphingosine reductase): erythrokeratodermia variabilis et progressiva 4 (OMIM:617526, 4/4)
- KLK11 (kallikrein related peptidase 11): ichthyosis with erythrokeratoderma (OMIM:620507, 11/11)
- KRT1 (keratin 1): Annular Epidermolytic Ichthyosis 2 (OMIM:620148, 4/4); epidermolytic ichthyosis (OMIM:113800); Epidermolytic palmoplantar keratoderma (ORPHA:2199, very frequent); 1 more
- KRT10 (keratin 10): epidermolytic hyperkeratosis 2A, autosomal dominant (OMIM:620150, 2/10); congenital reticular ichthyosiform erythroderma (OMIM:609165, 4/6)
- KRT14 (keratin 14): epidermolysis bullosa simplex 1A, generalized severe (OMIM:131760); Autosomal recessive generalized epidermolysis bullosa simplex (ORPHA:89838, frequent); Naegeli-Franceschetti-Jadassohn syndrome (ORPHA:69087, occasional); 2 more
- KRT16 (keratin 16): pachyonychia congenita 1 (OMIM:167200, 1/1); Epidermolytic palmoplantar keratoderma (ORPHA:2199, very frequent)
- KRT17 (keratin 17): pachyonychia congenita 2 (OMIM:167210, 4/4)
- KRT5 (keratin 5): Generalized Severe Epidermolysis Bullosa Simplex 2A (OMIM:619555); epidermolysis bullosa simplex 1A, generalized severe (OMIM:131760); Epidermolysis bullosa simplex with circinate migratory erythema (ORPHA:158681); 1 more
- KRT6A (keratin 6A): pachyonychia congenita 1 (OMIM:167200, 1/1)
- KRT6B (keratin 6B): pachyonychia congenita 2 (OMIM:167210, 4/4)
- KRT83 (keratin 83): erythrokeratodermia variabilis et progressiva 5 (OMIM:617756, 4/4)
- KRT9 (keratin 9): epidermolytic palmoplantar keratoderma, 1 (OMIM:144200); Epidermolytic palmoplantar keratoderma (ORPHA:2199, very frequent)
- LORICRIN (loricrin cornified envelope precursor protein): Keratoderma hereditarium mutilans with ichthyosis (ORPHA:79395, very frequent)
- MAP2K2 (mitogen-activated protein kinase kinase 2): cardiofaciocutaneous syndrome 4 (OMIM:615280, 3/3)
- MBTPS2 (membrane bound transcription factor peptidase, site 2): Olmsted syndrome, X-linked (OMIM:300918)
- MTX2 (metaxin 2): mandibuloacral dysplasia progeroid syndrome (OMIM:619127, 1/7)
- NECTIN1 (nectin cell adhesion molecule 1): Cleft lip/palate-ectodermal dysplasia syndrome (ORPHA:3253, occasional); cleft lip/palate-ectodermal dysplasia syndrome (OMIM:225060, 1/1)
- NHP2 (NHP2 ribonucleoprotein): dyskeratosis congenita, autosomal recessive 1 (OMIM:224230, 3/3)
- NLRP1 (NLR family pyrin domain containing 1): autoinflammation with arthritis and dyskeratosis (OMIM:617388, 3/3)
- NOP10 (NOP10 ribonucleoprotein): dyskeratosis congenita, autosomal recessive 1 (OMIM:224230, 3/3)
- PDGFRB (platelet derived growth factor receptor beta): acroosteolysis-keloid-like lesions-premature aging syndrome (OMIM:601812, 1/4)
- PERP (p53 apoptosis effector related to PMP22): erythrokeratodermia variabilis et progressiva 7 (OMIM:619209, 4/4); Olmsted syndrome 2 (OMIM:619208, 1/1)
- PIGL (phosphatidylinositol glycan anchor biosynthesis class L): CHIME syndrome (OMIM:280000, 5/6)
- PIK3CA (phosphatidylinositol-4,5-bisphosphate 3-kinase catalytic subunit alpha): Cowden syndrome 5 (OMIM:615108)
- PKP1 (plakophilin 1): epidermolysis bullosa simplex due to plakophilin deficiency (OMIM:604536, 2/2)
- PLEC (plectin): epidermolysis bullosa simplex 5B, with muscular dystrophy (OMIM:226670)
- PTEN (phosphatase and tensin homolog): Cowden syndrome 1 (OMIM:158350)
- SDR9C7 (short chain dehydrogenase/reductase family 9C member 7): ichthyosis, congenital, autosomal recessive 13 (OMIM:617574)
- SERPINB7 (serpin family B member 7): palmoplantar keratoderma, Nagashima type (OMIM:615598, 13/13)
- TERT (telomerase reverse transcriptase): dyskeratosis congenita, autosomal dominant 2 (OMIM:613989)
- TGM1 (transglutaminase 1): autosomal recessive congenital ichthyosis 1 (OMIM:242300, 16/17); Bathing suit ichthyosis (ORPHA:100976, occasional)
- WNT10A (Wnt family member 10A): odonto-onycho-dermal dysplasia (OMIM:257980, 2/3)

Genes in whose patients this phenotype was looked for and not seen (5):
- KRT74 (keratin 74): autosomal dominant wooly hair (OMIM:194300, 0/14)
- KRT10 : ichthyosis, annular epidermolytic 1 (OMIM:607602, 0/2)
- CTSC : periodontitis, aggressive 1 (OMIM:170650, 0/4)
- DST (dystonin): epidermolysis bullosa simplex 3, localized or generalized intermediate, with BP230 deficiency (OMIM:615425, 0/1)
- KRT85 (keratin 85): ectodermal dysplasia 4, hair/nail type (OMIM:602032, 0/8)

Further genes annotated to more specific terms (76):
TAT, GRHL2, ABCA12, ALOX12B, SASH1, KRAS, PARN, AQP5, CFTR, LRP1, ACD, LAMB3, MT-TS1, NPM1, TRPV3, SULT2B1, MAP2K1, MMP1, AP1B1, PEPD, GMPPA, RSPO1, VPS33B, TP63, SAT1,
CD28, SLURP1, KRT2, TRPM4, LSS, DKC1, STS, GJB3, LIPN, ASPRV1, NIPAL4, CSTA, MCOLN1, LAMC2, USB1, KRT6C, POMP, CERS3, KLHL24, CTC1, JUP, TINF2, TRAPPC11, RTEL1, SNAP29,
LAMA3, SRD5A3, PNPLA1, CARD14, COL17A1, RHBDF2, TNFRSF1B, PORCN, ALOXE3, CAST, ENPP1, SLCO2A1, SMARCAD1, DSC2, FGFR2, GJB4, TERC, TYMS, CYP4F22, ATP2A2, KANK2, GJA1, ITGB4, BRAF, WRAP53,
CTLA4
